GO term: proteoglycan catabolic process
Species: Mus musculus
Database: Gene Ontology annotations
Description: The chemical reactions and pathways resulting in the breakdown of proteoglycans, any glycoprotein in which the carbohydrate units are glycosaminoglycans.
Identifier: GO:0030167
Synonyms: proteoglycan breakdown; proteoglycan catabolism; proteoglycan degradation
Parent terms: is a proteoglycan metabolic process; is a glycoprotein catabolic process
Child terms with annotated genes: heparan sulfate proteoglycan catabolic process (11); chondroitin sulfate proteoglycan catabolic process (6); dermatan sulfate proteoglycan catabolic process (5); heparin proteoglycan catabolic process (1); keratan sulfate proteoglycan catabolic process (2)
Aspect: biological process
Evidence codes: IDA direct assay; IEA electronic annotation; ISO sequence orthology

Genes annotated directly (4):
- Adamts12 (ADAM metallopeptidase with thrombospondin type 1 motif 12): involved in, IEA; ISO
- Adamts20 (ADAM metallopeptidase with thrombospondin type 1 motif 20): involved in, IDA PMID:18454205
- Adamts4 (ADAM metallopeptidase with thrombospondin type 1 motif 4): involved in, IEA; ISO
- Btk (Bruton agammaglobulinemia tyrosine kinase): involved in, ISO; IEA

Further genes annotated to more specific terms (18):
- Arsb (arylsulfatase B)
- Hyal4 (hyaluronoglucosaminidase 4)
- Gpc1 (glypican 1)
- Glb1 (galactosidase, beta 1)
- Naglu (alpha-N-acetylglucosaminidase (Sanfilippo disease IIIB))
- Sulf1 (sulfatase 1)
- Gusb (glucuronidase, beta)
- Sulf2 (sulfatase 2)
- Galns (galactosamine (N-acetyl)-6-sulfatase)
- Idua (iduronidase, alpha-L)
- Ids (iduronate 2-sulfatase)
- Hexa (hexosaminidase A)
- Hgsnat (heparan-alpha-glucosaminide N-acetyltransferase)
- Sgsh (N-sulfoglucosamine sulfohydrolase (sulfamidase))
- Hpse (heparanase)
- Hexb (hexosaminidase B)
- Gns (glucosamine (N-acetyl)-6-sulfatase)
- Hyal1 (hyaluronoglucosaminidase 1)
